ITGA5
Homo sapiens, miEAA, NPInter mature

microRNAs (70):
- hsa-miR-148b-3p
- hsa-miR-548q
- hsa-miR-593-3p
- hsa-miR-27b-3p
- hsa-miR-194-3p
- hsa-miR-362-3p
- hsa-miR-330-3p
- hsa-miR-581
- hsa-miR-26b-3p
- hsa-miR-4294
- hsa-miR-3160-3p
- hsa-miR-2861
- hsa-miR-488-3p
- hsa-miR-1200
- hsa-miR-26a-2-3p
- hsa-miR-326
- hsa-miR-3065-3p
- hsa-miR-28-3p
- hsa-miR-183-3p
- hsa-miR-367-3p
- hsa-miR-1297
- hsa-miR-30d-3p
- hsa-miR-2355-5p
- hsa-miR-762
- hsa-miR-644a
- hsa-miR-3151-5p
- hsa-miR-612
- hsa-miR-3202
- hsa-miR-1229-3p
- hsa-miR-328-3p
- hsa-miR-500b-5p
- hsa-miR-205-3p
- hsa-miR-92a-1-5p
- hsa-miR-4265
- hsa-miR-1912-3p
- hsa-miR-149-3p
- hsa-miR-629-3p
- hsa-miR-25-3p
- hsa-miR-152-3p
- hsa-miR-32-3p
- hsa-miR-27a-3p
- hsa-miR-30a-3p
- hsa-miR-3150a-3p
- hsa-miR-4268
- hsa-miR-216a-3p
- hsa-miR-760
- hsa-miR-153-3p
- hsa-miR-4465
- hsa-miR-1909-3p
- hsa-miR-137-3p
- hsa-miR-708-3p
- hsa-miR-30e-3p
- hsa-miR-1231
- hsa-miR-3176
- hsa-miR-30b-3p
- hsa-miR-4325
- hsa-miR-767-3p
- hsa-miR-363-3p
- hsa-miR-4255
- hsa-miR-1228-3p
- hsa-miR-3175
- hsa-miR-3681-3p
- hsa-miR-331-3p
- hsa-miR-92b-3p
- hsa-miR-3139
- hsa-miR-148a-3p
- hsa-miR-128-3p
- hsa-miR-147a
- hsa-miR-30c-1-3p
- hsa-miR-338-3p
